absent nasal pit
Mus musculus, Mouse Genome Informatics, Mammalian Phenotype annotations of single-gene genotypes

absence of one or both of a pair of depressions formed in the developing face that give rise to the rostral portion of the nasal meatus; the nasal pits indent the frontonasal process and divide it into a medial and two lateral nasal processes

Identifier: MP:0030060
Synonyms: absent olfactory pit; missing nasal pit; missing olfactory pit
Parent terms: is a abnormal nasal pit morphology

Genes whose perturbation gives this phenotype (3):
- Chd7 (chromodomain helicase DNA binding protein 7): Chd7<Gt(S20-7E1)Sor>/Chd7<Gt(S20-7E1)Sor> PMID:21596839
- Pax6 (paired box 6): Pax6<Sey>/Pax6<Sey> PMID:3794606
- Tcof1 (treacle ribosome biogenesis factor 1): Tcof1<tm1Mjd>/Tcof1<+> PMID:10888597
